Organism: Homo sapiens
Source: Gene Ontology annotations
Aspect: biological process
Evidence codes: IBA biological aspect of ancestor; IC inferred by curator; IDA direct assay; IEA electronic annotation

Genes annotated directly (2):
- ASNS (asparagine synthetase (glutamine-hydrolyzing)): acts upstream of or within, IDA PMID:2573597 | involved in, IC PMID:2564390; IEA; IBA
- GOT2 (glutamic-oxaloacetic transaminase 2): involved in, IEA

GO term: L-asparagine biosynthetic process
The chemical reactions and pathways resulting in the formation of asparagine, (2S)-2-amino-3-carbamoylpropanoic acid.
Identifier: GO:0070981
Synonyms: L-asparagine anabolism; L-asparagine biosynthesis; L-asparagine formation; L-asparagine synthesis
Parent terms: is a aspartate family amino acid biosynthetic process
